Gene list: WSU-DLCL2
Species: Homo sapiens
Database: Harmonizome dataset Sanger Dependency Map Cancer Cell Line Proteomics
Description: cell line derived from B-Cell Non-Hodgkin's Lymphoma Metastasis (Cell Model Passports, SIDM00413)
Link: https://cellmodelpassports.sanger.ac.uk/passports/SIDM00413
Set type: cell line
Association: gene-cell line associations by differential expression of genes across cell lines
Measurement: protein expression by mass spectrometry

Higher abundance (100):
- ACADM (acyl-CoA dehydrogenase medium chain)
- ACAP2 (ArfGAP with coiled-coil, ankyrin repeat and PH domains 2)
- ACTR2 (actin related protein 2)
- ACTR3 (actin related protein 3)
- ALDH5A1 (aldehyde dehydrogenase 5 family member A1)
- ANKRD13A (ankyrin repeat domain 13A)
- ARHGEF7 (Rho guanine nucleotide exchange factor 7)
- ARPC1B (actin related protein 2/3 complex subunit 1B)
- ARPC2 (actin related protein 2/3 complex subunit 2)
- ARPC3 (actin related protein 2/3 complex subunit 3)
- ARPC5L (actin related protein 2/3 complex subunit 5 like)
- ATP6V1C1 (ATPase H+ transporting V1 subunit C1)
- ATXN10 (ataxin 10)
- BPNT1 (3'(2'), 5'-bisphosphate nucleotidase 1)
- CAMK1 (calcium/calmodulin dependent protein kinase I)
- CD22 (CD22 molecule)
- CPNE3 (copine 3)
- DBNL (drebrin like)
- DCK (deoxycytidine kinase)
- DCUN1D1 (defective in cullin neddylation 1 domain containing 1)
- DNMT1 (DNA methyltransferase 1)
- ECHDC1 (ethylmalonyl-CoA decarboxylase 1)
- EEPD1 (endonuclease/exonuclease/phosphatase family domain containing 1)
- ELF1 (E74 like ETS transcription factor 1)
- EPPK1 (epiplakin 1)
- EPS15L1 (epidermal growth factor receptor pathway substrate 15 like 1)
- FAM107B (family with sequence similarity 107 member B)
- FKBP15 (FKBP prolyl isomerase family member 15)
- GABARAPL2 (GABA type A receptor associated protein like 2)
- GCHFR (GTP cyclohydrolase I feedback regulator)
- GGA2 (golgi associated, gamma adaptin ear containing, ARF binding protein 2)
- GMPR2 (guanosine monophosphate reductase 2)
- GRHPR (glyoxylate and hydroxypyruvate reductase)
- HAT1 (histone acetyltransferase 1)
- HDAC1 (histone deacetylase 1)
- HDDC2 (HD domain containing 2)
- HMCES (5-hydroxymethylcytosine binding, ES cell specific)
- HMGN1 (high mobility group nucleosome binding domain 1)
- HVCN1 (hydrogen voltage gated channel 1)
- INF2 (inverted formin 2)
- IST1 (IST1 factor associated with ESCRT-III)
- ITGB5 (integrin subunit beta 5)
- ITSN2 (intersectin 2)
- KCTD20 (potassium channel tetramerization domain containing 20)
- LAP3 (leucine aminopeptidase 3)
- LCP1 (lymphocyte cytosolic protein 1)
- LPXN (leupaxin)
- LYPLA1 (lysophospholipase 1)
- MAP2K1 (mitogen-activated protein kinase kinase 1)
- MAP4K1 (mitogen-activated protein kinase kinase kinase kinase 1)
- MBD2 (methyl-CpG binding domain protein 2)
- MDH1 (malate dehydrogenase 1)
- METAP2 (methionyl aminopeptidase 2)
- MGMT (O-6-methylguanine-DNA methyltransferase)
- MTHFR (methylenetetrahydrofolate reductase)
- MVD (mevalonate diphosphate decarboxylase)
- MYO1E (myosin IE)
- NEK9 (NIMA related kinase 9)
- NGLY1 (N-glycanase 1)
- OSTF1 (osteoclast stimulating factor 1)
- PAG1 (phosphoprotein membrane anchor with glycosphingolipid microdomains 1)
- PAK2 (p21 (RAC1) activated kinase 2)
- PARP1 (poly(ADP-ribose) polymerase 1)
- PHF6 (PHD finger protein 6)
- PIK3AP1 (phosphoinositide-3-kinase adaptor protein 1)
- PIP4K2A (phosphatidylinositol-5-phosphate 4-kinase type 2 alpha)
- PIR (pirin)
- PLEKHF1 (pleckstrin homology and FYVE domain containing 1)
- PLEKHF2 (pleckstrin homology and FYVE domain containing 2)
- PLS1 (plastin 1)
- PPAT (phosphoribosyl pyrophosphate amidotransferase)
- PPP1R7 (protein phosphatase 1 regulatory subunit 7)
- PPP2R2A (protein phosphatase 2 regulatory subunit Balpha)
- PPP6R1 (protein phosphatase 6 regulatory subunit 1)
- PRKCD (protein kinase C delta)
- PTK2B (protein tyrosine kinase 2 beta)
- PTPN6 (protein tyrosine phosphatase non-receptor type 6)
- RAB9A (RAB9A, member RAS oncogene family)
- RAP1GDS1 (Rap1 GTPase-GDP dissociation stimulator 1)
- REL (REL proto-oncogene, NF-kB subunit)
- RFTN1 (raftlin, lipid raft linker 1)
- RGS10 (regulator of G protein signaling 10)
- SAMHD1 (SAM and HD domain containing deoxynucleoside triphosphate triphosphohydrolase 1)
- SCRN1 (secernin 1)
- SERPINB9 (serpin family B member 9)
- SMAP2 (small ArfGAP2)
- STK38L (serine/threonine kinase 38 like)
- STK4 (serine/threonine kinase 4)
- STRBP (spermatid perinuclear RNA binding protein)
- STX7 (syntaxin 7)
- SWAP70 (switching B cell complex subunit SWAP70)
- TBCC (tubulin folding cofactor C)
- TCEA1 (transcription elongation factor A1)
- TERF2 (telomeric repeat binding factor 2)
- TERF2IP (TERF2 interacting protein)
- TPD52 (tumor protein D52)
- TUBB3 (tubulin beta 3 class III)
- UBE2O (ubiquitin conjugating enzyme E2 O)
- USP7 (ubiquitin specific peptidase 7)
- WASF2 (WASP family member 2)

Lower abundance (100):
LDLR, SCFD2, NDUFAF5, FUNDC2, AIF1L, CKAP4, GOLIM4, CXCL5, MAPRE3, MYO1C, MPLKIP, ACSL3, TIMM21, PIGS, UBE2C, FNDC3A, SLC25A24, MCTP1, ENDOD1, TRIP6, PTPRA, PAPOLG, SLC27A4, ATAD1, FOXRED1,
MAP4K5, PET100, EDEM3, PCCB, ZNF609, PTGR2, GPATCH1, ALG2, TBC1D24, PPP3R1, DHRS11, HSP90B1, CDK17, DDI1, IFT140, CTSD, CTTN, CORO1C, UQCR10, SLC30A9, TIMM23, CKS1B, PCYOX1L, WIPF2, PLBD2,
SPTAN1, LMNA, TST, APTX, HNRNPLL, RALB, CAPN2, GIPC1, MEF2A, VWA8, ALPK3, RAB13, XXYLT1, SPR, KPNA1, ACOT9, MLLT11, PER1, ETHE1, NUP85, NHSL3, COX6A1, MTCH1, BCS1L, TSC22D2,
RCN2, ISY1, PAXBP1, FLNA, MADD, PRMT2IP, LRPAP1, NME6, ANXA2, GNA13, WDR76, KIF20A, HNF4A, TIMM22, FASTKD2, BIRC5, PARD3B, DDX3X, PLCB3, FAM76B, MPST, MYO15A, SPTBN1, HOXB1, MARCKS
